# negative regulation of coagulation

Organism: Sus scrofa
Source: Gene Ontology annotations
Aspect: biological process
Evidence codes: IBA biological aspect of ancestor; IEA electronic annotation; ISS sequence or structural similarity

Any process that stops, prevents, or reduces the frequency, rate or extent of coagulation.

Genes annotated directly (4):
- HS3ST5 (heparan sulfate-glucosamine 3-sulfotransferase 5): involved in, IEA
- ANXA5 (annexin A5): involved in, IEA
- PROC (protein C, inactivator of coagulation factors Va and VIIIa): involved in, IEA; ISS
- PROS1 (protein S): involved in, IBA

Further genes annotated to more specific terms (25):
- F12 (coagulation factor XII)
- SERPINE1 (serpin family E member 1)
- CD9 (CD9 molecule)
- TMX1 (thioredoxin related transmembrane protein 1)
- C1QTNF1 (C1q and TNF related 1)
- KLKB1 (kallikrein B1)
- F2 (coagulation factor II, thrombin)
- THBD (thrombomodulin)
- PLAU (plasminogen activator, urokinase)
- FGG (fibrinogen gamma chain)
- CPB2 (carboxypeptidase B2)
- SERPINE2 (serpin family E member 2)
- F11 (coagulation factor XI)
- SH2B3 (SH2B adaptor protein 3)
- VTN (vitronectin)
- ALOX12 (arachidonate 12-lipoxygenase, 12S type)
- PDGFB (platelet derived growth factor subunit B)
- PLG (plasminogen)
- KNG1 (kininogen 1)
- ADAMTS18 (ADAM metallopeptidase with thrombospondin type 1 motif 18)
- FGA (fibrinogen alpha chain)
- APOE (apolipoprotein E)
- PDGFRA (platelet derived growth factor receptor alpha)
- APOH (apolipoprotein H)
- ADTRP (androgen dependent TFPI regulating protein)

Identifier: GO:0050819
Synonyms: down regulation of coagulation; down-regulation of coagulation; downregulation of coagulation; negative regulation of clotting
Parent terms: is a regulation of coagulation; is a negative regulation of multicellular organismal process
Regulates: negatively regulates coagulation
Child terms with annotated genes: negative regulation of blood coagulation (26)
